Phenotype: increased endoplasmic reticulum unfolded protein response
Species: Schizosaccharomyces pombe
Database: PomBase single-locus phenotype annotations
Description: A cellular response phenotype in which a cellular response to endoplasmic unfolded protein resonse  is increased in the vegetative growth phase of the life cycle.
Identifier: FYPO:0008410
Parent terms: is a abnormal cellular response to stress during vegetative growth

Genes whose perturbation gives this phenotype (1):
- oca3 (TPR repeat-containing protein Oca3): oca3delta (deletion, Other) PMID:40124504
